Organism: Homo sapiens
Source: DisGeNET, curated associations
Class: Mental or Behavioral Dysfunction

Associated genes (12):
- COMT (catechol-O-methyltransferase): score 0.40; CTD; 1 papers
- MAOA (monoamine oxidase A): score 0.40; CTD; 1 papers
- DTNBP1 (dystrobrevin binding protein 1): score 0.35; CTD; 1 papers
- NOS1 (nitric oxide synthase 1): score 0.32; CTD; 1 papers
- DDC (dopa decarboxylase): score 0.31; CTD; 1 papers
- ABCB1 (ATP binding cassette subfamily B member 1): score 0.31; CTD; 1 papers
- POMC (proopiomelanocortin): score 0.31; CTD; 1 papers
- IFNA2 (interferon alpha 2): score 0.30; CTD; 1 papers
- LMX1B (LIM homeobox transcription factor 1 beta): score 0.30; CTD; 1 papers
- TRPC6 (transient receptor potential cation channel subfamily C member 6): score 0.30; CTD; 1 papers
- XK (X-linked Kx blood group antigen, Kell and VPS13A binding protein): score 0.30; CTD; 1 papers
- DGCR8 (DGCR8 microprocessor complex subunit): score 0.30; CTD; 1 papers

Disease: Mental disorders
UMLS: C0004936
